Gene set: transposon silencing variant WBPhenotype:0000745
Species: Caenorhabditis elegans
Database: WormEnrichr library Phenotypes WormBase 2018
Set type: genes associated with a phenotype

Genes (34):
C08F8.2, tufm-1, rae-1, drsh-1, asg-1, pash-1, idha-1, mut-7, npp-4, asb-1, eef-1G, dcr-1, pab-1, nol-56, nap-1, Y77E11A.7, F55F8.3, lgc-31, tin-44, C28A5.1, rpl-36, rpl-38, phb-2, K07A12.5, prg-1,
C28A5.2, ucr-2.3, ppw-2, mut-16, trmt-6, H06I04.3, aco-2, nol-58, lias-1
